Osmr
Mus musculus, miEAA, NPInter mature

microRNAs (21):
- mmu-miR-106a-5p
- mmu-miR-106b-3p
- mmu-miR-150-3p
- mmu-miR-17-3p
- mmu-miR-1928
- mmu-miR-194-5p
- mmu-miR-20a-3p
- mmu-miR-20b-3p
- mmu-miR-221-3p
- mmu-miR-222-3p
- mmu-miR-290a-3p
- mmu-miR-292a-3p
- mmu-miR-466d-3p
- mmu-miR-466k
- mmu-miR-467a-3p
- mmu-miR-467e-3p
- mmu-miR-467h
- mmu-miR-669c-5p
- mmu-miR-669o-5p
- mmu-miR-9-3p
- mmu-miR-93-3p
